Organism: Homo sapiens
Source: miEAA, NPInter mature

microRNAs (1):
hsa-miR-106a-3p

microRNA set: RP11-265M18.2
